Organism: Homo sapiens
Source: Comparative Toxicogenomics Database

Marker or mechanism genes (8):
- WIF1 (Wnt inhibitory factor 1): PMID 17384664
- MECOM (MDS1 and EVI1 complex locus): PMID 20512145
- MMP2 (matrix metallopeptidase 2): PMID 17607721
- CYP2A6 (cytochrome P450 family 2 subfamily A member 6): PMID 16377082
- RASSF2 (Ras association domain family member 2): PMID 17013896
- EDNRA (endothelin receptor type A): PMID 17032313
- TNFRSF19 (TNF receptor superfamily member 19): PMID 20512145
- EGFR (epidermal growth factor receptor): PMID 21786012

Disease: Nasopharyngeal Neoplasms
Identifier: MESH:D009303
